protein ubiquitination involved in ubiquitin-dependent protein catabolic process (GO:0042787)
Caenorhabditis elegans, WormEnrichr library Coexpression Predicted GO Biological Process 2018

Set type: genes predicted for the term from their co-expression with genes already linked to it

Genes (56):
- act-2 (Actin-2)
- air-1 (Aurora kinase)
- arv-1 (Protein ARV)
- asfl-1 (putative histone chaperone asf-1-like protein)
- bath-41 (BTB and MATH domain-containing protein 41)
- blos-4 (Biogenesis of lysosome-related organelles complex 1 subunit 4)
- cdc-25.1 (M-phase inducer phosphatase cdc-25.1)
- cdk-1 (Cyclin-dependent kinase 1)
- ced-2 (Cell death abnormality protein 2;SH3 domain-containing protein)
- cks-1 (Cyclin-dependent kinases regulatory subunit)
- cpsf-4 (Cleavage and polyadenylation specificity factor subunit 4)
- cyb-1 (G2/mitotic-specific cyclin-B1)
- cyb-2.1 (G2/mitotic-specific cyclin-B)
- cyb-2.2 (Cyclin N-terminal domain-containing protein)
- cyy-1 (Cyclin-Y)
- daf-18 (Phosphatidylinositol 3,4,5-trisphosphate 3-phosphatase and dual-specificity protein phosphatase daf-18)
- dscc-1 (Sister chromatid cohesion protein DCC1)
- dvc-1 (DNA-dependent metalloprotease dvc-1)
- ensa-1 (mRNA stability protein)
- evl-18 (Cell division control protein 45 homolog)
- F56F11.4 (AAA+ ATPase domain-containing protein)
- fem-3 (Sex-determination protein fem-3)
- gld-3 (Defective in germ line development protein 3)
- gpd-1 (Glyceraldehyde-3-phosphate dehydrogenase 1)
- inx-22 (Innexin)
- lin-54 (CRC domain-containing protein;Protein lin-54)
- mei-1 (Meiotic spindle formation protein mei-1)
- mex-6 (Zinc finger protein mex-6)
- mrg-1 (Mortality factor related protein 1)
- nasp-2 (Tetratricopeptide SHNi-TPR domain-containing protein)
- npp-18 (Nucleoporin SEH1)
- nyn-2 (Zc3h12a-like Ribonuclease NYN domain-containing protein)
- pal-1 (Homeobox protein pal-1)
- pbs-7 (Proteasome subunit beta)
- pcn-1 (Proliferating cell nuclear antigen)
- pie-1 (Pharynx and intestine in excess protein 1)
- plk-1 (Serine/threonine-protein kinase plk-1)
- pmlr-1 (FHA domain-containing protein)
- pos-1 (RNA-binding protein pos-1)
- pqn-51 (Prion-like-(Q/N-rich)-domain-bearing protein)
- puf-6 (Pumilio domain-containing protein 6)
- rad-51 (DNA repair protein RAD51 homolog)
- ran-1 (GTP-binding nuclear protein ran-1)
- rfc-3 (Replication factor C subunit 3)
- rpa-2 (Replication protein A C-terminal domain-containing protein)
- rpn-7 (26S proteasome non-ATPase regulatory subunit 6)
- ssup-72 (RNA polymerase II subunit A C-terminal domain phosphatase ssup-72)
- sur-6 (Serine/threonine-protein phosphatase 2A regulatory subunit sur-6)
- sut-6 (FHA domain-containing protein)
- syx-4 (Putative syntaxin-4)
- T19H12.2 (Acidic leucine-rich nuclear phosphoprotein 32-related protein 2)
- taf-10 (Transcription initiation factor TFIID subunit 10)
- tbp-1 (TATA-box-binding protein)
- tdpt-1 (5'-tyrosyl-DNA phosphodiesterase)
- tsp-12 (Tetraspanin-12)
- ubc-9 (SUMO-conjugating enzyme UBC9)
